camptodactyly-arthropathy-coxa vara-pericarditis syndrome
Xenopus laevis, Alliance of Genome Resources disease annotations

A syndrome that is characterized by congenital or early-onset camptodactyly, noninflammatory arthropathy with synovial hyperplasia and in some patients progressive coxa vara deformity, and/or noninflammatory pericardial or pleural effusion that has material basis in autosomal recessive inheritance of homozygous mutation in the proteoglycan 4 gene (PRG4) on chromosome 1q31.

Identifier: DOID:0090127
Synonyms: arthropathy camptodactyly syndrome; CACP; CACP syndrome; camptodactyly arthropathy pericarditis syndrome; CAP syndrome; congenital familial hypertrophic synovitis
Parent terms: is a autosomal recessive disease; is a neurogenic arthropathy; is a syndrome; is a synovitis; is a Congenital Hand Deformities; is a Coxa Vara
Evidence codes: IEA electronic annotation

Associated genes (2):
- prg4.L (proteoglycan 4 L homeolog): implicated via orthology, IEA based on PRG4 (Hsa)
- prg4.S (proteoglycan 4 S homeolog): implicated via orthology, IEA based on PRG4 (Hsa)
